EVX2 (Homo sapiens): relations recorded in curated interaction databases

EVX2 interacts with BPIFB3 (IntAct/BioGRID) [PMID 32296183]; CNFN (IntAct/BioGRID) [PMID 32296183]; DMAC2L (IntAct/BioGRID) [PMID 32296183]; ITIH6 (IntAct/BioGRID) [PMID 32296183]; KRTAP19-5 (IntAct/BioGRID) [PMID 32296183]; KRTAP19-7 (IntAct/BioGRID) [PMID 32296183]; KRTAP6-1 (IntAct/BioGRID) [PMID 32296183]; LASP1 (IntAct/BioGRID) [PMID 32296183]; ZMYND12 (IntAct/BioGRID) [PMID 32296183].